# LINC02564

Organism: Homo sapiens
Source: Enrichr library lncHUB lncRNA Co-Expression
Set type: genes whose expression correlates most with the named gene across public RNA-seq samples
Resource: https://amp.pharm.mssm.edu/lnchub/

Genes (100):
SALL3, GPLD1, TTYH2, PEA15, SHISA7, OC90, ALDH3B2, KIF1B, FMN2, KCNN3, DPEP3, SIRT2, CTNND2, CASTOR3P, OLIG2, FRMD5, ADCYAP1R1, DCLK2, CLASP2, ADGRB1, MDGA2, MSANTD3-TMEFF1, CSMD2, CXorf51A, OPHN1,
DLL3, FAM161A, NCAM1, NDRG2, LAMA1, IL1RAP, OR10D3, RFTN2, MAP3K11, ZNF280B, A1BG, ADCY2, ALDH5A1, USP14, CRIP3, CLCN6, AP5B1, IGSF11, QPCT, MKRN3, NWD2, SALL2, FSTL5, CD300LD, ADAM11,
TBC1D7, RAB2B, CLIP3, SMOC1, LUZP2, CXorf51B, TTBK1, TTYH1, NLK, DIPK1C, BCAN, SEC61A2, TMEFF1, PRTFDC1, QKI, RLBP1, NMB, ERC1, EPG5, ABCB5, PHLPP1, SLC17A2, CFB, ZNF280A, CDK3,
PSAT1, CACNG7, LINGO1, APBA2, NT5DC3, SERPINA11, THRA, MIR9-1HG, PCDH15, MVB12B, NKAIN4, IFNA16, CDH20, TM6SF2, GPRC5B, C21orf91, SOX6, AMER2, PIANP, SYT11, MMUT, SLC22A7, MTSS2, EFR3B, GPM6B
